# ketone body metabolic process

Organism: Mus musculus
Source: miEAA, miRPathDB GO Biological process mature

microRNAs (1):
mmu-miR-188-3p
